Organism: Homo sapiens
Source: Enrichr library Rummagene transcription factors
Set type: gene sets mined from supplementary tables of open-access papers
Resource: https://rummagene.com/

Genes (13):
- IRF2 (interferon regulatory factor 2)
- RELA (RELA proto-oncogene, NF-kB subunit)
- STAT1 (signal transducer and activator of transcription 1)
- STAT3 (signal transducer and activator of transcription 3)
- SP100 (SP100 nuclear body protein)
- IRF1 (interferon regulatory factor 1)
- STAT2 (signal transducer and activator of transcription 2)
- SMAD2 (SMAD family member 2)
- NR3C1 (nuclear receptor subfamily 3 group C member 1)
- SMARCA4 (SWI/SNF related BAF chromatin remodeling complex subunit ATPase 4)
- SP4 (Sp4 transcription factor)
- ITM2A (integral membrane protein 2A)
- IRF3 (interferon regulatory factor 3)

Gene list: PMC6831824-mmc3.csv--RUNX1 RUNX1
Study: PMC6831824
